Gene list: lymphatic endothelial cell differentiation
Species: Homo sapiens
Database: Harmonizome dataset GO Biological Process Annotations 2025
Description: The process in which a venous blood vessel endothelial cell acquires specialized features of a lymphatic vessel endothelial cell, a thin flattened cell that lines the inside surfaces of lymph vessels. (Gene Ontology, GO_0060836)
Link: http://amigo.geneontology.org/amigo/term/GO:0060836
Set type: biological process
Association: gene-biological process associations from curated gene annotations
Measurement: association by literature curation

Genes (8):
- ACVR2B (activin A receptor type 2B)
- ACVRL1 (activin A receptor like type 1)
- BMPR2 (bone morphogenetic protein receptor type 2)
- NR2F2 (nuclear receptor subfamily 2 group F member 2)
- PDPN (podoplanin)
- PROX1 (prospero homeobox 1)
- SOX18 (SRY-box transcription factor 18)
- TIE1 (tyrosine kinase with immunoglobulin like and EGF like domains 1)
